Organism: Homo sapiens
Source: ENCORI (starBase), predicted sites supported by Argonaute CLIP-seq

Targets (1149):
AAK1, ABAT, ABCB8, ABCG1, ABI2, ABL1, AC025165.3, AC068946.2, AC118553.2, ACACA, ACAP2, ACBD5, ACO2, ACOT7, ACP1, ACTN4, ACTR8, ACVR1B, ACVR2B, ACVRL1, ADAM19, ADAR, ADAT2, ADCY9, ADD2,
ADGRE5, ADIPOR1, ADIPOR2, AEN, AFAP1, AFF4, AGK, AGO1, AGRN, AHCTF1, AHCYL1, AHNAK, AHSA1, AKAP11, AKAP13, AKT2, AL031708.1, AL035461.3, AL049839.2, AL136295.4, ALDH3A2, ALDH4A1, AMD1, AMFR, AMMECR1,
AMMECR1L, AMOT, ANKFY1, ANKRD40, ANKRD52, ANP32E, ANXA2, AP002748.5, AP1B1, AP2B1, AP2M1, AP5Z1, APBB1, APH1A, APLP2, APPBP2, ARCN1, ARF3, ARFGAP3, ARHGAP1, ARHGAP11A, ARHGAP29, ARHGEF12, ARID1A, ARID3A,
ARID3B, ARID5B, ARL1, ARL10, ARL2BP, ARL4A, ARL6IP5, ARL8B, ARMH3, ASL, ASPM, ATF3, ATF6, ATG12, ATG9A, ATOSB, ATP11A, ATP2A2, ATP2B2, ATP5PD, ATP6V0B, ATRAID, ATRN, ATRNL1, ATXN1,
ATXN2L, ATXN7L3, ATXN7L3B, AZIN1, B3GALT6, B4GALT1, BAP1, BAZ1B, BBS1, BCCIP, BCL2L1, BCL2L2-PABPN1, BCL9L, BCR, BEND4, BGN, BHLHE40, BICRA, BLTP3A, BMP2, BNIP2, BOD1, BRAF, BRD3, BRD4,
BRD9, BRPF1, BSN, BTBD2, BTBD3, BTBD7, C11orf68, C11orf87, C12orf43, C17orf58, C1orf116, C1orf21, C4orf46, C5orf24, C6orf89, CAB39, CABLES2, CALD1, CALU, CAMK2N1, CAMKV, CAMSAP3, CAND1, CANX, CAPN2,
CAPRIN2, CARM1, CASP2, CAVIN1, CAVIN2, CBLL1, CBX2, CBX3, CCDC117, CCDC124, CCDC93, CCK, CCN5, CCR7, CCT3, CD276, CD4, CD44, CD59, CDC23, CDC42BPG, CDC50A, CDCA8, CDK16, CDK18,
CDKN1A, CDS2, CEBPG, CELSR1, CELSR3, CEMIP, CENPX, CEP170B, CERK, CGNL1, CHAMP1, CHD5, CHD9, CHP1, CHPT1, CHST14, CIAPIN1, CISH, CIZ1, CLCC1, CLDN12, CLDN7, CLIP3, CLN8, CLOCK,
CLTB, CNIH1, CNOT1, CNOT6, CNTN2, COL5A1, COL6A2, COLGALT1, COQ7, COX15, CPD, CPSF6, CPSF7, CRAMP1, CREB3L2, CREBRF, CRKL, CRLF3, CRLS1, CSRNP3, CTNNA1, CTSF, CTTNBP2, CUX1, CXCL12,
CYB561A3, CYTH1, CYTH3, DBF4, DBN1, DBNDD1, DCBLD2, DCK, DCLRE1B, DCP1A, DCTN5, DCTPP1, DDA1, DDAH1, DDI2, DDX11, DDX3X, DDX51, DDX6, DEDD, DEK, DEPP1, DESI2, DFFA, DGCR2,
DGKQ, DHCR7, DHX36, DIDO1, DIS3, DLAT, DMTF1, DMWD, DMXL2, DNAJB1, DNAJB5, DNAJC10, DNAJC11, DNASE1L1, DNM2, DNMBP, DOLPP1, DOT1L, DR1, DRC4, DUSP3, DUSP9, DYNC1LI2, DYNLT1, DYRK1A,
E2F2, E2F4, EDC3, EEF1A2, EEFSEC, EEIG1, EFHD2, EFNA5, EHD1, EIF2S2, EIF4E2, EIF4EBP2, EIF4G3, ELAVL1, ELK4, ELOF1, ELOVL2, EMCN, EMP1, EMSY, ENHO, ENSA, ENTPD6, ENTR1, EPAS1,
EPB41L2, EPB41L4B, EPDR1, EPHA7, ERGIC1, ERI2, ERLIN2, ESRRA, ESYT1, EXOC7, EXOC8, EYA3, FAABTP, FAAP100, FADD, FADS1, FADS2, FAM168B, FAM219B, FAM43A, FAM8A1, FAT3, FBXL20, FBXO31, FBXO41,
FBXW11, FCF1, FCHSD2, FGF12, FGF2, FGFBP3, FGFR3, FGR, FIGNL2, FILIP1L, FKBP10, FKBP4, FKBP5, FKBP8, FKBP9, FKTN, FLII, FLNA, FMNL3, FNDC4, FOSL1, FOSL2, FOXD1, FOXJ3, FOXK1,
FOXN2, FOXRED2, FRMD4A, FRS2, FSCN1, FSTL1, FXN, FYCO1, FYTTD1, FZD4, FZD5, GALNT3, GALNT6, GATA2, GATA4, GATA6, GATAD2A, GCOM1, GDAP1, GET1, GET4, GFPT1, GLOD4, GLS, GLT8D1,
GLUD1, GLYR1, GNA12, GNA13, GNG12, GNPNAT1, GNS, GOLGA3, GORASP1, GOT2, GPATCH4, GPCPD1, GPM6B, GPR107, GPR161, GPR180, GPT2, GRHL2, GRPEL1, GSTA4, GTPBP1, GUCD1, GYS1, H2AZ1, H2AZ2,
HACD2, HAPSTR1, HARS1, HAS3, HECTD2, HERC2, HGSNAT, HIC2, HIPK2, HIPK3, HIVEP3, HMBS, HMGA1, HMGCR, HMGCS1, HNRNPA1, HNRNPC, HNRNPH1, HOXB3, HOXD1, HSDL1, HSPA12A, HSPB8, HTT, IBA57,
ICE2, IGF1R, IGF2BP1, IGFBP4, IL6ST, ILF3, INHBB, INO80E, INPP5A, INTS4, IPO4, IPO9, IQSEC1, IRAK1, IRF2BP2, IRF4, IRGQ, ISCA1, ITGA2, ITGA5, ITPRID2, ITPRIPL2, ITSN1, JADE2, JAG1,
JCAD, JDP2, JPT2, JRK, JUNB, JUP, KCNH8, KCNIP2, KCNJ10, KCNJ11, KCNK6, KCTD10, KCTD16, KCTD20, KCTD7, KDM2A, KDM5A, KDM5C, KLF16, KLF6, KLHDC10, KLHL21, KLK4, KMT2A, KMT2C,
KMT2D, KMT2E, KMT5B, KNOP1, KPNA6, KPNB1, KRABD4, KREMEN2, KRI1, L3MBTL2, LAMTOR5, LAPTM4B, LBH, LDB3, LDLRAD2, LETM1, LIFR, LIPG, LLGL2, LMNB2, LNPEP, LONRF2, LOXL2, LPCAT4, LPGAT1,
LPL, LRPAP1, LRRC14, LRRC20, LRRC59, LRRC8A, LRRFIP2, LUC7L2, MACROH2A1, MAFG, MAFK, MAGI3, MAMLD1, MAP1B, MAP3K21, MAPK1, MAPK8, MAPKAPK3, MARCKS, MARCKSL1, MAZ, MBIP, MBP, MCCC2, MED26,
MED28, MEF2D, METTL16, MEX3A, MFSD12, MGAT3, MGAT5, MICAL3, MICALL1, MIEF1, MKLN1, MKNK2, MLEC, MLXIP, MMP14, MMS19, MNT, MOCS1, MOGS, MPZL2, MREG, MRFAP1, MROH7-TTC4, MRPL19, MRPS16,
MRTFB, MSI2, MSL2, MSRB3, MTAP, MTCH1, MTG2, MUC3A, MUC5B, MXD4, MYH9, MYO18A, MYO1B, MYORG, MYZAP, NAA15, NAA60, NAPG, NARF, NAT9, NCAPD2, NCAPG, NCEH1, NCK1, NCOA3,
NCOR2, NCR3LG1, NDFIP2, NDRG3, NDST1, NDUFA11, NECTIN1, NEDD4L, NEIL3, NEO1, NEU3, NFAT5, NFATC2IP, NFIX, NFX1, NHERF1, NHLRC2, NHSL3, NID1, NIPA1, NIPSNAP1, NIPSNAP2, NISCH, NKX3-1, NMNAT2,
NOL4L, NOL9, NOTCH2, NPHP3, NPLOC4, NR1H2, NR2C2, NR2F6, NR3C1, NRF1, NRP1, NT5DC1, NT5DC3, NT5E, NUAK2, NUB1, NUCB1, NUDCD3, NUDT15, NUDT19, NUDT3, NUFIP2, NUMB, NUP155, NUP160,
NUP210, NUP214, NUP58, NYNRIN, OAZ1, OGFOD1, ONECUT2, OPA3, OPN3, ORAI1, OSBPL3, PABPN1, PAFAH1B1, PAG1, PAICS, PAIP2, PAK1, PAK2, PAK4, PANK2, PANK3, PAPOLA, PARD6G, PCBD1, PCDH1,
PCGF2, PCNX3, PCYOX1, PDCD7, PDE4B, PDIA4, PDIK1L, PDK1, PDLIM5, PDS5A, PDXP, PDZD2, PEAK1, PEBP1, PEF1, PEG10, PEX5, PFN2, PGR, PGRMC1, PHB2, PHC1, PHC3, PHF13, PHF20,
PHF21A, PHF5A, PHLDA1, PI15, PI4K2A, PI4KB, PIGS, PIK3C2B, PIK3R1, PIK3R3, PIM2, PIM3, PINX1, PIP4K2A, PIP5K1C, PITPNA, PITPNM2, PKDCC, PKM, PKP4, PLAGL2, PLCG1, PLEC, PLEKHA2, PLEKHB1,
PLEKHG5, PLEKHO2, PLOD1, PLP2, PLPP2, PLXND1, PMEPA1, PMF1, PMP22, PNPLA3, PNPO, PODXL, POFUT1, POGK, POLA2, POLR2C, POLR2D, POLR2G, POMT2, POU2F1, PPARA, PPAT, PPFIA2, PPIL2, PPM1K,
PPP1CA, PPP1R8, PPP2R2C, PPP3R1, PPP4R1, PPRC1, PRDM1, PREPL, PRKAA1, PRKAA2, PRKAB1, PRKACA, PRKAR1A, PRKAR2A, PRKCE, PRMT3, PRRX1, PSMA1, PSMD1, PSME3, PTAR1, PTBP2, PTGES3, PTGFRN, PTK2,
PTPA, PTPN11, PTPRE, PTPRF, PTPRJ, PTPRT, PTTG1IP, PUS7L, PVR, PWP1, PXDN, PXN, QDPR, QSOX2, R3HDM4, RAB10, RAB18, RAB1A, RAB1B, RABEP1, RACGAP1, RAI1, RALGAPB, RAN, RANBP10,
RAP1A, RAPGEF5, RAPH1, RBM14, RBM14-RBM4, RBM22, RBM33, RBM4, RBM8A, RBMS1, RBMXL1, RBX1, RC3H2, RCBTB1, RCC2, RCN1, RCN3, RDH10, RDH11, REPIN1, REST, RFC1, RFNG, RFWD3, RFX7,
RGS16, RGS3, RHBDD1, RHOB, RIC8A, RIMOC1, RIMS4, RIPOR1, RIT1, RLIG1, RMND5A, RNF10, RNF168, RNF169, RNF213, RNF43, RPL13A, RPL15, RPL23A, RPL31, RPN2, RPS10-NUDT3, RPS6KA2, RPS6KA3, RREB1,
RSAD1, RSL1D1, RTL10, RTN3, RUBCN, RUNX3, RUSF1, S1PR1, SAMD1, SAMD10, SAR1B, SARAF, SARM1, SBDS, SBF1, SBK1, SCAMP4, SCD, SCML1, SDAD1, SDC1, SEC13, SEC22C, SEC61A1, SEC63,
SECISBP2L, SEH1L, SELENOT, SELENOW, SEMA6A, SEMA6C, SEMA7A, SEPTIN3, SERINC1, SERPINA3, SERPINE1, SERPINE2, SESN2, SESTD1, SETD5, SEZ6, SF3A1, SFSWAP, SFT2D3, SFXN5, SGCB, SGPL1, SH3BP2, SH3GL1, SH3GLB2,
SH3PXD2A, SH3PXD2B, SHANK3, SHISA5, SHPK, SIAH2, SIK1, SIN3B, SIRPA, SKP1, SKP2, SLC11A2, SLC1A4, SLC22A23, SLC25A13, SLC25A6, SLC29A4, SLC2A1, SLC31A1, SLC35A4, SLC35F2, SLC36A1, SLC38A1, SLC38A2, SLC38A7,
SLC39A14, SLC39A9, SLC44A1, SLC50A1, SLC5A3, SLC60A1, SLC6A6, SLC6A8, SLC71A1, SLC7A1, SLC7A2, SLC7A5, SLC7A6, SLC7A6OS, SLF2, SMAD2, SMAD5, SMG9, SMURF1, SMURF2, SNAP23, SNRNP40, SNX10, SOBP, SORBS2,
SOS1, SOX6, SOX7, SPATA2, SPATA2L, SPATS2, SPIN1, SPNS1, SPON2, SPOPL, SPRY4, SPTAN1, SRC, SREBF2, SRGAP1, SRPRA, SRRM1, SRRM4, SRSF10, SRSF2, SRSF3, SRSF4, SRSF5, SRSF8, SSH1,
SSH2, STEAP2, STING1, STK24, STK35, STK40, STUB1, STX1B, STXBP5L, STYX, SUCO, SUN1, SURF6, SUSD1, SUSD6, SYNGR2, SYNRG, SYS1, TACC1, TAF1, TAF2, TAF4, TAF5L, TANC2, TAOK2,
TBC1D12, TBC1D16, TBC1D20, TBCK, TBL1X, TBX2, TBX3, TCF12, TCF3, TCOF1, TECPR2, TENT4B, TENT5A, TFCP2L1, TGFB2, TGFBI, TGFBR3, TGOLN2, THAP11, THUMPD1, TICRR, TIMM50, TIMP2, TINF2, TIPARP,
TLE3, TM9SF2, TMEM167A, TMEM18, TMEM181, TMEM184A, TMEM184B, TMEM245, TMEM259, TMEM39B, TMEM50A, TMEM51, TMEM86A, TMTC1, TMX3, TNRC6B, TNRC6C, TNS1, TNS3, TOB2, TOLLIP, TOR1B, TP53, TP53I11, TP53INP2,
TPP1, TRABD, TRAM2, TRAPPC10, TRIB1, TRIM4, TRIM44, TRIM8, TRMT61A, TRMU, TRPV1, TSC22D2, TSFM, TSPAN14, TTC38, TTC4, TTC5, TTL, TTR, TUBA1A, TUBA1B, TUBA1C, TUBGCP2, TULP4, TXLNA,
U2SURP, UBE2A, UBE2K, UBE2W, UBE2Z, UBL4A, UBQLN1, UBR1, UCK1, UHMK1, UNG, USP14, USP38, USP53, USP7, VAMP2, VAMP7, VANGL1, VANGL2, VAT1, VAT1L, VEZF1, VKORC1L1, VPS35, VPS37B,
VPS37C, WARS1, WASL, WDCP, WDFY2, WDR7, WDR75, WNK1, WNT5A, WSB1, WSB2, WTAP, WWP2, WWTR1, XPNPEP3, XPO5, XRCC3, XRN1, XYLB, YPEL2, YWHAG, YWHAQ, Z83844.2, ZBTB18, ZBTB20,
ZBTB34, ZBTB43, ZBTB46, ZBTB47, ZBTB5, ZC3H18, ZC3H7B, ZC3HAV1, ZC3HAV1L, ZCCHC24, ZDHHC2, ZDHHC9, ZER1, ZFHX3, ZFP36L2, ZHX1, ZKSCAN1, ZMIZ1, ZMIZ2, ZMYM3, ZNF134, ZNF189, ZNF207, ZNF213, ZNF236,
ZNF286A, ZNF317, ZNF331, ZNF397, ZNF460, ZNF503, ZNF507, ZNF512B, ZNF595, ZNF609, ZNF623, ZNF638, ZNF652, ZNF687, ZNF704, ZNF710, ZNF740, ZNF746, ZNF770, ZNF772, ZNF776, ZNF792, ZNHIT6, ZRANB1

microRNA: hsa-miR-422a
